Gene list: Pontocerebellar hypoplasia type 6
Species: Homo sapiens
Database: Enrichr library Rare Diseases AutoRIF ARCHS4 Predictions
Set type: genes associated with a disease
Resource: https://amp.pharm.mssm.edu/geneshot/

Genes (200):
ACOD1 ACP5 ACRBP ADGRE2 AGBL5 AKAP19 ALOX12 AMPD3 AQP10 ARF1 ARPC1B ASAH1 ATP6AP1 BCAP31 BCL2A1 BEND2 C3AR1 C5AR1 CABP5 CAPG CARD19 CAVIN2 CCR5 CCRL2 CD163
CD68 CD84 CFAP161 CLEC1B CMTM5 COMMD7 CREG1 CTSA CTSB CTSD CTSL CTSZ CXCL3 CXCL8 CXCR2P1 CYP27B1 CYREN DAPP1 DDX11L1 DDX11L10 DDX11L2 DDX11L9 DRAM1 E2F6P4 EHD1
ELOVL7 EMILIN2 EXOSC5 FCER1G FERMT3 FPR3 FTH1 FTL GFI1B GGTA1P GLA GM2A GP1BA GP6 GP9 GPR84 GPX1 GRAP2 GRN GSTA6P GSTO1 H2AC6 HCAR2 HEXB ICAM1
IER3 IFI30 IL10 IL1B IL1RN IL27 IRAK2 ITGA2B ITGB3 LACTB LAMTOR1 LGMN LHFPL2 LILRB4 LIMS1 LIPA LY6G6F MAP3K7CL MARCHF2 MAX MCUR1 MFSD1 MMP19 MPIG6B MPL
MPP1 MS4A7 NAT8B NCBP2L NCOA4 NFE2 NINJ1 NPL NT5C3A NT5M OAZ1 OLR1 OSCAR OSM P2RY12 PF4 PF4V1 PFKFB3 PGLS PILRA PLA2G7 PLAUR PLD3 PLEK PPBP
PPBPP2 PPIF PPP4C PSAP PSTPIP2 PTCRA PTGIR PTP4A2P2 RAB20 RAB31 RAB32 RAB7B RAB8A RGS10 RGS18 RNF19B RP11-1180F24.1 RP11-142C4.5 RP11-578F21.9 RPL23AP7 RSU1 RUFY1 SCFD2 SCGB1C1 SCGB1C2
SELP SERPINB2 SIGLEC1 SKAP2 SLAMF7 SLC10A3 SLC15A3 SLC37A2 SLC39A3 SLC43A3 SLFN14 SMIM3 SMIM5 SMOX SOCS3 SPHK1 SPOCD1 SPX SQOR STX11 STXBP2 SUMO3 TAGLN2 TALDO1 TBXAS1
TFEC THEM5 TICAM1 TLR5 TM4SF19 TMEM106A TMEM140 TMEM40 TMEM91 TNF TNFAIP8 TNIP3 TRAPPC1 TREM2 TREML1 TREML3P TSPAN33 TUBB1 UBL4A UXS1 VAC14 VSIG4 YIF1B ZC3H12A ZNF185
